Curated gene-disease associations, Comparative Toxicogenomics Database
Organism: Homo sapiens
Each line gives the genes, then the name.

LAT2 (PMID 32587277); PTPN11 (PMID 32417439) -> Leukemia, Experimental
MAP2K1 (PMID 24241536); TNFSF8 (PMID 9058727) -> Leukemia, Hairy Cell
STAT5B (PMID 26192916, 29200404) -> Leukemia, Large Granular Lymphocytic
BIRC5 (PMID 16166298) -> Leukemia, Megakaryoblastic, Acute
DNMT3A (PMID 21399634); KMT2A (PMID 8282816) -> Leukemia, Monocytic, Acute
BMI1 (PMID 24571310) -> Leukemia, Myeloid, Accelerated Phase
SETBP1 (PMID 23222956) -> Leukemia, Myeloid, Chronic, Atypical, BCR-ABL Negative
CBFB (PMID 10958941); KMT2A (PMID 8282816); MYH11 (PMID 10958941) -> Leukemia, Myelomonocytic, Acute
STAT5B (PMID 29200404); TNFSF8 (PMID 9058727) -> Leukemia, Prolymphocytic, T-Cell
FERMT3 (OMIM 612840) -> Leukocyte Adhesion Deficiency, Type III
FAS (PMID 38555047); ITGB2 (PMID 2880869, 9653089); PLG (PMID 30213540) -> Leukocyte Disorders
ITGB2 (OMIM 116920) -> Leukocyte adhesion deficiency type 1
ITGB2 (PMID 9653089) -> Leukocyte-Adhesion Deficiency Syndrome
GALC (OMIM 245200) -> Leukodystrophy, Globoid Cell
GJC2 (PMID 18571143) -> Leukodystrophy, Hypomyelinating, 2
HSPD1 (PMID 18571143) -> Leukodystrophy, Hypomyelinating, 4
HYCC1 (OMIM 610532) -> Leukodystrophy, Hypomyelinating, 5
POLR3A (OMIM 607694); POLR3B (OMIM 607694, 614381) -> Leukodystrophy, Hypomyelinating, with Hypodontia and Hypogonadotropic Hypogonadism
ARSA (OMIM 250100) -> Leukodystrophy, Metachromatic
SNORD118 (OMIM 614561) -> Leukoencephalopathy Brain Calcifications and Cysts
DARS2 (OMIM 611105) -> Leukoencephalopathy with Brainstem and Spinal Cord Involvement and Lactate Elevation
RNASET2 (OMIM 612951) -> Leukoencephalopathy, Cystic, Without Megalencephaly
KRT13 (OMIM 615785); KRT4 (OMIM 193900) -> Leukokeratosis, Hereditary Mucosal
CTTN (PMID 27148699) -> Leukoplakia
PTGS2 (PMID 18202791) -> Leukoplakia, Oral
HMGB1 (PMID 28294475); ICAM1 (PMID 10485912); PPARG (PMID 12468449) -> Leukostasis
LTC4S (OMIM 614037) -> Leukotriene C4 Synthase Deficiency
LHCGR (PMID 7719343) -> Leydig Cell Hypoplasia
LHB (PMID 25289773); LHCGR (PMID 10580072, 11857565); PRL (PMID 4092719) -> Leydig Cell Tumor
CHEK2 (PMID 10617473, 11719428); TP53 (PMID 25860607) -> Li-Fraumeni Syndrome
CHEK2 (OMIM 609265) -> Li-Fraumeni Syndrome 2
CXCL8 (PMID 18393961); IL6 (PMID 18393961) -> Lichenoid Eruptions
REN (PMID 12185466); SCNN1A (PMID 23348737); SCNN1B (PMID 18398334, 19344079) -> Liddle Syndrome
HNRNPDL (OMIM 609115) -> Limb-Girdle Muscular Dystrophy, Type 1G
CAPN3 (OMIM 253600) -> Limb-girdle muscular dystrophy type 2A
SGCD (PMID 20675662) -> Limb-girdle muscular dystrophy type 2F
TRIM32 (OMIM 254110) -> Limb-girdle muscular dystrophy type 2H
DYSF (PMID 15535137) -> Limb-girdle muscular dystrophy, type 2B
SGCG (OMIM 253700) -> Limb-girdle muscular dystrophy, type 2C
SGCB (OMIM 604286) -> Limb-girdle muscular dystrophy, type 2E
